Organism: Mus musculus
Source: miEAA, GO Annotations indirect mature

microRNAs (18):
mmu-miR-149-5p mmu-miR-17-5p mmu-miR-1968-5p mmu-miR-26a-5p mmu-miR-297a-5p mmu-miR-3058-5p mmu-miR-3064-3p mmu-miR-3102-5p mmu-miR-324-3p mmu-miR-340-5p mmu-miR-466d-5p mmu-miR-466i-5p mmu-miR-466k mmu-miR-466l-5p mmu-miR-665-3p mmu-miR-693-5p mmu-miR-7b-5p mmu-miR-9-5p

microRNA set: regulation of cell death (GO:0010941)
